Organism: Canis lupus familiaris
Source: Gene Ontology annotations
Aspect: biological process
Evidence codes: IEA electronic annotation

Genes annotated directly (2):
- NPR2 (natriuretic peptide receptor 2): involved in, IEA
- NPPC (natriuretic peptide C): involved in, IEA

GO term: cumulus cell differentiation
The process in which a subpopulation of granulosa cells surrounding the oocyte acquires the specialized features of an ovarian cumulus cell.
Identifier: GO:0001549
Synonyms: ovarian cumulus cell differentiation
Parent terms: is a developmental process involved in reproduction; is a granulosa cell differentiation; part of antral ovarian follicle growth; part of fused antrum stage
